Organism: Mus musculus
Source: miEAA, GO Annotations indirect mature

microRNAs (36):
mmu-miR-124-3p, mmu-miR-1264-3p, mmu-miR-129-5p, mmu-miR-136-5p, mmu-miR-15a-5p, mmu-miR-17-5p, mmu-miR-181a-5p, mmu-miR-19b-3p, mmu-miR-200b-3p, mmu-miR-200c-3p, mmu-miR-204-5p, mmu-miR-216a-5p, mmu-miR-216b-5p, mmu-miR-223-3p, mmu-miR-24-3p, mmu-miR-26a-5p, mmu-miR-297a-5p, mmu-miR-301b-3p, mmu-miR-324-3p, mmu-miR-329-3p, mmu-miR-339-5p, mmu-miR-344d-3p, mmu-miR-344e-3p, mmu-miR-34b-5p, mmu-miR-362-3p,
mmu-miR-362-5p, mmu-miR-369-3p, mmu-miR-374b-5p, mmu-miR-410-3p, mmu-miR-429-3p, mmu-miR-466i-3p, mmu-miR-5101, mmu-miR-539-5p, mmu-miR-760-5p, mmu-miR-7b-5p, mmu-miR-9-5p

microRNA set: dendritic branch (GO:0044307)
